Organism: Mus musculus
Source: Mouse Genome Informatics, Mammalian Phenotype annotations of single-gene genotypes

Genes whose perturbation gives this phenotype (3):
- Mfge8 (milk fat globule EGF and factor V/VIII domain containing): Mfge8<Gt(KST227)Byg>/Mfge8<Gt(KST227)Byg> PMID:16195353
- Lpo (lactoperoxidase): Lpo<em1Zlu>/Lpo<em1Zlu> PMID:34127712
- Lao1 (L-amino acid oxidase 1): Lao1<tm1Oka>/Lao1<tm1Oka> PMID:19276171

Phenotype: mastitis
inflammation of the teats or mammary glands
Identifier: MP:0013148
Synonyms: breast inflammation; mammary gland inflammation
Parent terms: is a increased inflammatory response; is a abnormal mammary gland physiology
